# membrane raft

Organism: Homo sapiens
Source: Harmonizome dataset GO Cellular Component Annotations 2015
Set type: cellular component

Any of the small (10-200 nm), heterogeneous, highly dynamic, sterol- and sphingolipid-enriched membrane domains that compartmentalize cellular processes. Small rafts can sometimes be stabilized to form larger platforms through protein-protein and protein-lipid interactions. (Gene Ontology, GO_0045121)

Genes (226):
PI4K2A, KCNA5, RFTN1, RET, ITLN1, F2R, ITGB2, LRRK2, EGFR, CRIPTO, CLN3, DLC1, KRAS, HCK, DCC, NPHS1, EDNRB, OPRM1, CAVIN3, PTCH1, TEK, AHNAK, GRIP1, ATP1B1, MALL,
LAMTOR1, TNFRSF1A, P2RX1, SLC2A4, CD55, RAB5A, ATP1B3, ATP1A2, BIRC2, THY1, SDC4, KCND2, TNFRSF1B, CARD11, CD14, ARID3A, RTN4RL2, FLOT2, SPRED1, CYS1, FAIM2, CFLAR, PTPRC, ITGB1, MYO1C,
FURIN, HMOX1, NPC1, PACSIN2, GPRC5B, NOS1AP, NPHS2, DAPK3, JAK2, ADCY2, S1PR1, SLC2A1, NOS3, CDH13, BSG, EFNB1, SRC, STAT6, TNF, CD4, RAP2B, CACNA1H, NOS1, BMPR1A, GJA1,
PTGS2, CAV2, HTR2A, PRNP, P2RX7, SMURF2, PAG1, PLVAP, INSR, GHSR, KCNMA1, ARID3C, TRPM8, KIF18A, CAVIN1, CD226, PTGIS, CD24, TRAF2, FLOT1, PTK2B, TRADD, ADCYAP1R1, KDR, CDH15,
EMP2, PPT1, KIRREL1, TNR, CD36, STOML2, SORBS1, FAS, LAT, MS4A2, RTN4RL1, LRP6, PROM2, SCARB1, UMOD, LIPE, PLSCR1, RGMB, LAT2, MAL2, APP, EHD2, DAG1, GSK3B, STX12,
ACE2, PRKCZ, CAV1, SLC6A4, FYN, GNAI3, MAPK3, PARK7, MLC1, FADD, SMPD2, CASP8, HYAL2, RANGRF, ITGA1, BIRC3, IGF1R, MYADM, SCN5A, CXADR, BST2, SHH, CAV3, AKAP6, PIKFYVE,
ATP2B4, GNAI2, CAVIN2, LCK, TRPC1, BTK, ANK2, NTSR1, CSK, CLIP3, LRP8, NHERF1, HK1, IRS1, RHOQ, KCNN4, SMO, HDAC6, PPP2R1B, EDNRA, PDZK1, CRB2, KCNA3, PODXL, STX2,
SELE, RIPK1, NFAM1, P2RX3, FASLG, PLLP, SLC34A1, STOM, MAL, S100A10, EPHB1, CD79A, BCL10, PSEN1, STOML3, ANGPT1, GPM6B, DMD, MAPK1, PSEN2, CAPN2, ANXA2, IKBKB, OPRD1, LAX1,
DLG1, SLC22A6, MYOF, EFNA5, TSC2, RAP1B, HPSE, ATP1A1, SLC9A1, SLC6A2, SULF1, ADAM17, ZAP70, GPC1, CD48, EZR, EFHD2, LYN, BMPR2, P2RY12, DPP4, ABCA1, TGFBR2, OLR1, TRPC4,
SGCA

Link: http://amigo.geneontology.org/amigo/term/GO:0045121
